Phenotype: Dysplastic distal thumb phalanges with a central hole
Species: Homo sapiens
Database: Human Phenotype Ontology gene annotations
Identifier: HP:0005688
Parent terms: is a Abnormality of the distal phalanx of the thumb

Genes with this phenotype in their diseases (1):
- GLI3 (GLI family zinc finger 3): polysyndactyly 4 (OMIM:174700)
